Organism: Homo sapiens
Source: ChEA3 tissue library, skin
Content: genes co-expressed with the factor in samples of this tissue

Co-expressed genes (300):
RPL12P35, THAP12P9, FOXH1, RP11-277B15.1, CHRNE, AC011933.2, RPL13P, MTND1P8, RP11-382N13.1, SSX5, METTL21EP, MTCO2P12, RP11-542C16.2, RPL10AP5, SH2D7, RPL30P14, NKPD1, PSORS1C1, TBC1D3I, RP11-50D9.1, AC079776.4, RPL36AP39, RPSAP17, EIF2S2P2, RPL36A-HNRNPH2,
GDPD3, BRICD5, TM7SF2, OR2A25, RPL12P32, HMGN1P36, RP3-507I15.1, FAM25EP, GP1BB, FBRSL1, CTD-2192J16.22, FAM25A, SMIM2, PLD4, BAIAP3, RPL12P19, TREX2, RPL13AP3, P2RY11, ANKRD19P, MTND5P11, BEGAIN, YBX1P2, FAM110A, MXD3,
FETUB, KLK8, RP11-8J23.1, TNFRSF11A, AC010153.3, RP11-350E12.6, ZBTB7A, DLX3, CHKB-CPT1B, MTND6P4, RP11-51L5.2, LCE1E, HNRNPA3P4, PIPSL, CMTM7, RPS19P1, RPS24, CBARP, YBX1P1, MT-ND6, HMGB1P42, PLTP, SURF2, CBLN1, ACAD9,
EMILIN3, FSCN3, RP11-392P7.1, EIF2S2P5, RP11-692M12.5, RP11-574K11.31, RPL12P10, SCNN1A, RPL14, ARPC5L, RP1-37E16.12, ESPN, RP11-96L14.7, LCE3D, BICDL2, FAM43A, EME2, RPL10AP6, EPHX3, DEGS2, MCHR1, FAM25G, RP11-364L4.1, WASH6P, DGCR6,
RPS15AP25, DND1, SDR16C5, RP11-324J13.1, CATSPERH, IER2, RPL23AP59, PDCD5P1, LDLRAD2, CCDC107, CAPN12, GPRC5B, SLC46A2, MAFB, FOXO1, SLCO1A2, BSPRY, NOS3, RP4-583P15.15, OR7E160P, H2AJ, KNOP1P5, LRRC75B, HNRNPA0, RASAL1,
MYRFL, SEZ6L2, WFDC5, SLC29A1, AUTS2, TMPRSS13, MOGS, WWP1P1, B3GNT4, CENPP, LYPD5, RPTN, PMFBP1, CYP21A2, RP11-350O14.18, DTX1, SDCBP2, CIDEB, RTN1, EIF2S2P4, CPE, LCE2A, EEF1DP3, ZBTB7C, ADAP2,
CSTA, PIK3C2B, LCE2C, GS1-393G12.13, RP11-566H16.1, NTF4, HRH3, HEBP2, IL18BP, ASCL4, CPEB3, MTND6P3, MTCO1P2, RAI2, RS1, NMU, AMN, VSIG10L, NSUN5, SINHCAFP3, AXIN2, RP11-107P7.1, DDTL, UBTFL7, LCE2B,
RAC1P3, CYP4F22, HHLA2, PERM1, METRNL, PPP1R2P6, UBQLN2, MCUR1, ABHD2, FOXN3, RP11-22C11.1, BOLA2, SLC28A3, IFITM10, TUBBP5, QTGAL, MAP3K8, CTC-518B2.8, NPY5R, PITHD1, GALT, PILRA, ZNF750, RPL12P12, EPN3,
PTGDR2, ATG10, RPL5P22, MRPS16, HES3, H3-3A, KDM2B, ALKAL2, RP11-191H23.1, GDF3, LENG9, ANKRD22, PAFAH1B1, RP11-461G12.2, LPAR2, KRT78, SLCO3A1, STOX2, PRIMA1, SMARCA4, RPL12P13, CCL23, RTN3, AC016739.2, RPL23AP14,
NSMCE4A, LRATD1, PLPPR4, WWC1, ARHGEF19, TRIL, HNRNPA3P6, TSPAN8, LEPROTL1, TMEM163, MAOB, COX5A, CDK13, WIPF2, LINGO1, RPL23AP60, NOL3, ZSWIM4, ITM2A, RRAGC, ARL5C, GASK1A, KLK11, HESX1, TMEM100,
RPL23AP17, TMEM184A, ZPR1, CCDC152, GATAD2A, LRP2, ARG2, ANO1, FIGNL2, RP13-266I11.1, THTPA, CYP26B1, ALDH3B2, PCDH1, LRRC8E, GBA1LP, TUBB2A, ITM2B, PELP1, MMP24, UNG, UGT3A2, RP11-778J16.2, ATP11A, AC004938.5,
SYNGR2, CTU1, OCM, FRAT2, KL, GDF10, SUPT4H1, RPL17-C18orf32, SFRP2, MT1G, SELENOP, HEY2, FGF4, PSG2, ITGA9, CALML5, LCE3E, IL37, PROS1, PTK6, MTND5P10, ALDH5A1, OR4A19P, AB019441.29, RTN4RL2

Transcription factor: SP5 (Sp5 transcription factor)
